# alcohol-forming very long-chain fatty acyl-CoA reductase (NADP+) activity

Organism: Drosophila melanogaster
Source: Gene Ontology annotations
Aspect: molecular function
Evidence codes: IBA biological aspect of ancestor; IDA direct assay; IEA electronic annotation; ISS sequence or structural similarity

Catalysis of the reaction: a very long-chain fatty acyl-CoA + 2 NADPH + 2 H+ = a very long-chain primary fatty alcohol + 2 NADP+ + CoA.

Genes annotated directly (5):
- CG10096 (uncharacterized protein): enables, IEA; IBA; ISS PMID:22758915
- CG30427 (uncharacterized protein): enables, IEA; IBA; ISS PMID:22758915
- CG8303 (uncharacterized protein): enables, IEA; ISS; IBA
- FarO (Fatty acyl-CoA reductase in oenocytes): enables, IDA PMID:27500738; IEA; IBA
- wat (waterproof): enables, IDA PMID:24183938; IEA; IBA

Genes annotated directly: enables, IEA; IBA (12):
- CG17560 (uncharacterized protein)
- CG17562 (uncharacterized protein)
- CG5065 (uncharacterized protein)
- CG8306 (uncharacterized protein)
- CG1441 (uncharacterized protein)
- CG4770 (uncharacterized protein)
- Sgp (Sgroppino)
- CG34342 (uncharacterized protein)
- CG4020 (uncharacterized protein)
- CG14893 (uncharacterized protein)
- CG10097 (uncharacterized protein)
- CG12268 (uncharacterized protein)

Identifier: GO:0080019
Synonyms: fatty acyl CoA reductase (alcohol-forming) activity; fatty acyl-CoA reductase (alcohol-forming) activity
Parent terms: is a oxidoreductase activity, acting on the aldehyde or oxo group of donors, NAD or NADP as acceptor
